Organism: Homo sapiens
Source: Harmonizome dataset HuGE Navigator Gene-Phenotype Associations
Set type: phenotype
Association: gene-phenotype associations by automated GWAS curation
Measurement: genetic association by text-mining

Genes (7):
CCT5, ELP1, NGF, NTRK1, RAB7A, SPTLC1, WNK1

Set: Hereditary Sensory and Autonomic Neuropathies
